NMD3 (Homo sapiens): relations recorded in curated interaction databases

NMD3 interacts with AARS1 (BioGRID) [PMID 26344197]; AHSA1 (BioGRID) [PMID 26344197]; ANKRD39 (BioGRID) [PMID 33961781]; ARHGAP1 (BioGRID) [PMID 26344197]; ASNS (BioGRID) [PMID 26344197]; BIRC3 (BioGRID) [PMID 30948266]; BUD23 (BioGRID) [PMID 26344197]; C10orf88 (BioGRID) [PMID 33961781]; CBS (BioGRID) [PMID 26344197]; CDC34 (BioGRID) [PMID 29564676]; CDPF1 (BioGRID) [PMID 33961781]; CEP164 (IntAct/BioGRID) [PMID 26638075]; CFTR (IntAct) [PMID 36012204]; CIAPIN1 (BioGRID) [PMID 26344197]; CLPP (BioGRID) [PMID 32628020]; CNBP (BioGRID) [PMID 26344197]; CPEB1 (IntAct/BioGRID) [PMID 28514442, 33961781]; CSNK2A1 (IntAct/BioGRID) [PMID 22113938]; CSTF1 (BioGRID) [PMID 26344197]; CTPS1 (BioGRID) [PMID 26344197]; CUL3 (BioGRID) [PMID 35563538]; DIS3 (BioGRID) [PMID 26344197]; DKC1 (BioGRID) [PMID 26344197]; DPH5 (BioGRID) [PMID 26344197]; DTX3 (IntAct/BioGRID) [PMID 26186194, 28514442, 33961781].
NMD3 interacts with EIF6 (BioGRID) [PMID 24778252]; EP300 (BioGRID) [PMID 33742100]; EPRS1 (BioGRID) [PMID 26344197]; FAM83D (IntAct/BioGRID) [PMID 28514442, 33961781]; FLNA (BioGRID) [PMID 26344197]; FLNB (BioGRID) [PMID 26344197]; GARS1 (BioGRID) [PMID 26344197]; GCLC (IntAct/BioGRID) [PMID 28514442]; GDI1 (BioGRID) [PMID 26344197]; GFPT1 (BioGRID) [PMID 26344197]; GNL3L (BioGRID) [PMID 26344197]; GPD1 (IntAct/BioGRID) [PMID 28514442]; GSTT2B (IntAct/BioGRID) [PMID 28514442, 33961781]; GTPBP4 (BioGRID) [PMID 26344197]; HAT1 (BioGRID) [PMID 35271311]; HMGCS1 (BioGRID) [PMID 26344197]; HMMR (IntAct/BioGRID) [PMID 28514442, 33961781]; HSPBP1 (BioGRID) [PMID 26344197]; IMPDH2 (BioGRID) [PMID 26344197]; JUN (IntAct) [PMID 25609649]; KLHDC2 (IntAct/BioGRID) [PMID 28514442, 33961781]; LARS1 (BioGRID) [PMID 26344197]; LDB1 (BioGRID) [PMID 35831314]; LDLRAD1 (BioGRID) [PMID 33961781]; LMBR1L (BioGRID) [PMID 31073040].
NMD3 interacts with LNX2 (IntAct/BioGRID) [PMID 21516116, 29892012, 31515488]; LRRK2 (IntAct) [PMID 31046837]; LSM7 (BioGRID) [PMID 26344197]; MAPK3 (BioGRID) [PMID 26344197]; MAT2A (BioGRID) [PMID 26344197]; MID1IP1 (BioGRID) [PMID 33961781]; MRPL42 (BioGRID) [PMID 33961781]; MRTO4 (BioGRID) [PMID 21048991]; MSH2 (BioGRID) [PMID 26344197]; MYC (BioGRID) [PMID 29467282, 36424410]; NOP58 (BioGRID) [PMID 26344197]; NR2C2 (BioGRID) [PMID 30463901]; NTNG1 (BioGRID) [PMID 33961781]; OTUD4 (IntAct/BioGRID) [PMID 19615732]; PDIA3 (BioGRID) [PMID 26344197]; PFKP (BioGRID) [PMID 26344197]; PLEKHA4 (BioGRID) [PMID 31091453]; PLTP (BioGRID) [PMID 26186194, 33961781]; POLR1C (BioGRID) [PMID 26344197]; POTEF (IntAct/BioGRID) [PMID 28514442, 33961781]; PRKN (BioGRID) [PMID 35256949, 35509820]; PRPS1 (BioGRID) [PMID 26344197]; PSPC1 (BioGRID) [PMID 35271311]; PUS1 (BioGRID) [PMID 26344197]; PUS7 (BioGRID) [PMID 26344197].
NMD3 interacts with RAD23B (BioGRID) [PMID 26344197]; RECQL4 (BioGRID) [PMID 29229926]; RFC5 (BioGRID) [PMID 26344197]; RHOF (BioGRID) [PMID 31871319]; RHOJ (BioGRID) [PMID 31871319]; RHOU (BioGRID) [PMID 31871319]; RMC1 (IntAct/BioGRID) [PMID 33144569]; RNF181 (BioGRID) [PMID 33961781]; RNF7 (BioGRID) [PMID 33961781]; RPL5 (BioGRID) [PMID 35271311]; RPS16 (BioGRID) [PMID 35271311]; RRS1 (BioGRID) [PMID 26344197]; SCYL3 (BioGRID) [PMID 33961781]; SDAD1 (BioGRID) [PMID 26344197]; SERBP1 (BioGRID) [PMID 33961781]; SFTA2 (IntAct/BioGRID) [PMID 28514442]; SGSH (BioGRID) [PMID 33961781]; SHFL (BioGRID) [PMID 33961781]; SLC31A1 (BioGRID) [PMID 33961781]; SLX4 (IntAct) [PMID 19596235]; SPX (BioGRID) [PMID 33961781]; SRP9 (BioGRID) [PMID 35271311]; ST8SIA1 (IntAct/BioGRID) [PMID 26186194, 28514442, 33961781]; STAT1 (BioGRID) [PMID 22939629]; TIPARP (BioGRID) [PMID 35439318].
NMD3 interacts with TLN1 (BioGRID) [PMID 26344197]; TRIM67 (BioGRID) [PMID 36215168]; TRMT6 (BioGRID) [PMID 26344197]; TTC27 (BioGRID) [PMID 26344197]; UBA1 (BioGRID) [PMID 22939629, 26344197]; UFD1 (BioGRID) [PMID 35831314]; VAPA (BioGRID) [PMID 35271311]; VCP (BioGRID) [PMID 23383273, 35562734]; WIF1 (BioGRID) [PMID 33961781]; WWP2 (BioGRID) [PMID 31048545]; XPO1 (IntAct/DIP/BioGRID/HPRD) [PMID 12724356, 19339969, 26673895]; YTHDF3 (BioGRID) [PMID 34133714]; ZNF423 (BioGRID) [PMID 33961781]; ZNF444 (BioGRID) [PMID 33961781]; ZNF622 (BioGRID) [PMID 24778252]; ZRANB1 (BioGRID) [PMID 33853758].